ICD10:N0
Homo sapiens, DISEASES (Jensen lab), knowledge channel; confidence from 1 to 5

Genes annotated directly: confidence 5, MedlinePlus (5):
LAMB2 WT1 PLCE1 NPHS2 NPHS1
